# Calcimycin CTD 00005287

Organism: Homo sapiens
Source: Enrichr library DSigDB
Set type: genes related to a drug: targets, kinase assay hits, perturbation signatures and literature links
Resource: http://tanlab.ucdenver.edu/DSigDB/DSigDBv1.0/

Genes (99):
- RGS4 (regulator of G protein signaling 4)
- NFKBIA (NFKB inhibitor alpha)
- NGF (nerve growth factor)
- ATXN2 (ataxin 2)
- MRGPRX1 (MAS related GPR family member X1)
- IL6 (interleukin 6)
- ITGB2 (integrin subunit beta 2)
- PPP1CA (protein phosphatase 1 catalytic subunit alpha)
- PRMT1 (protein arginine methyltransferase 1)
- IL18R1 (interleukin 18 receptor 1)
- CD69 (CD69 molecule)
- TNF (tumor necrosis factor)
- CD40 (CD40 molecule)
- MITF (melanocyte inducing transcription factor)
- CACNA1H (calcium voltage-gated channel subunit alpha1 H)
- NFE2L2 (NFE2 like bZIP transcription factor 2)
- TNFRSF10B (TNF receptor superfamily member 10b)
- CRHR2 (corticotropin releasing hormone receptor 2)
- IL1B (interleukin 1 beta)
- CXCL8 (C-X-C motif chemokine ligand 8)
- TSHR (thyroid stimulating hormone receptor)
- TDP1 (tyrosyl-DNA phosphodiesterase 1)
- MAPK3 (mitogen-activated protein kinase 3)
- TNFSF10 (TNF superfamily member 10)
- NFATC4 (nuclear factor of activated T cells 4)
- CCR6 (C-C motif chemokine receptor 6)
- CXCR6 (C-X-C motif chemokine receptor 6)
- MDM2 (MDM2 proto-oncogene)
- CASP3 (caspase 3)
- CHRM1 (cholinergic receptor muscarinic 1)
- PLA2G7 (phospholipase A2 group VII)
- KCNQ1 (potassium voltage-gated channel subfamily Q member 1)
- ERN1 (endoplasmic reticulum to nucleus signaling 1)
- SELL (selectin L)
- GLS (glutaminase)
- NFATC2 (nuclear factor of activated T cells 2)
- DRD1 (dopamine receptor D1)
- TAAR1 (trace amine associated receptor 1)
- TRHR (thyrotropin releasing hormone receptor)
- EHMT2 (euchromatic histone lysine methyltransferase 2)
- SP1 (Sp1 transcription factor)
- PAX8 (paired box 8)
- MDM4 (MDM4 regulator of p53)
- MTOR (mechanistic target of rapamycin kinase)
- IL2 (interleukin 2)
- NFATC3 (nuclear factor of activated T cells 3)
- UHRF1 (ubiquitin like with PHD and ring finger domains 1)
- PADI4 (peptidyl arginine deiminase 4)
- RELA (RELA proto-oncogene, NF-kB subunit)
- TDP2 (tyrosyl-DNA phosphodiesterase 2)
- APLNR (apelin receptor)
- CDH1 (cadherin 1)
- EIF2A (eukaryotic translation initiation factor 2A)
- VDR (vitamin D receptor)
- MPO (myeloperoxidase)
- CRHBP (corticotropin releasing hormone binding protein)
- HMOX1 (heme oxygenase 1)
- CBX1 (chromobox 1)
- VEGFA (vascular endothelial growth factor A)
- IDH1 (isocitrate dehydrogenase (NADP(+)) 1)
- SLC12A5 (solute carrier family 12 member 5)
- CASP7 (caspase 7)
- GMNN (geminin DNA replication inhibitor)
- CASP1 (caspase 1)
- KCNH2 (potassium voltage-gated channel subfamily H member 2)
- GNA15 (G protein subunit alpha 15)
- IL4 (interleukin 4)
- RCAN1 (regulator of calcineurin 1)
- CCL11 (C-C motif chemokine ligand 11)
- GSTO1 (glutathione S-transferase omega 1)
- IFNG (interferon gamma)
- GPX4 (glutathione peroxidase 4)
- PTGER2 (prostaglandin E receptor 2)
- HSPA5 (heat shock protein family A (Hsp70) member 5)
- ITGAM (integrin subunit alpha M)
- HDC (histidine decarboxylase)
- SMAD3 (SMAD family member 3)
- HCRTR1 (hypocretin receptor 1)
- ALOX5 (arachidonate 5-lipoxygenase)
- XBP1 (X-box binding protein 1)
- MAPK1 (mitogen-activated protein kinase 1)
- HSP90AA1 (heat shock protein 90 alpha family class A member 1)
- EPAS1 (endothelial PAS domain protein 1)
- PTGS2 (prostaglandin-endoperoxide synthase 2)
- IL13 (interleukin 13)
- PRKCD (protein kinase C delta)
- NOS3 (nitric oxide synthase 3)
- NOD1 (nucleotide binding oligomerization domain containing 1)
- NPSR1 (neuropeptide S receptor 1)
- AVPR1A (arginine vasopressin receptor 1A)
- NFATC1 (nuclear factor of activated T cells 1)
- IL5 (interleukin 5)
- MSR1 (macrophage scavenger receptor 1)
- OXTR (oxytocin receptor)
- STK33 (serine/threonine kinase 33)
- DRD2 (dopamine receptor D2)
- DDIT3 (DNA damage inducible transcript 3)
- CCL5 (C-C motif chemokine ligand 5)
- ATAD5 (ATPase family AAA domain containing 5)
